Gene set: Emergencies
Species: Homo sapiens
Database: Harmonizome dataset HuGE Navigator Gene-Phenotype Associations
Set type: phenotype
Association: gene-phenotype associations by automated GWAS curation
Measurement: genetic association by text-mining

Genes (7):
RENBP AGT ADD1 ADRB2 AGTR1 REN ACE
